Organism: Drosophila melanogaster
Source: FlyEnrichr library GO Biological Process 2018
Set type: genes annotated to a Gene Ontology biological process

Genes (25):
Pink1, shn, aos, aop, Med, Sox21a, fuss, Tsc1, Snoo, put, dpp, park, Mad, tkv, Him, bab1, tsh, lark, usp, dj-1beta, Ilp8, Dad, Abd-B, Lgr3, sl

Gene set: negative regulation of developmental process (GO:0051093)
